Organism: Homo sapiens
Source: Enrichr library Epigenomics Roadmap HM ChIP-seq
Set type: genes marked by a histone modification in a cell type, from ChIP-seq
Resource: http://www.roadmapepigenomics.org/

Genes (183):
ACMSD, ACOXL, ACSM4, ADAD1, ADAM6, ARHGAP39, BDNF, CASP14, CCDC166, CEACAM21, CNBD1, CNGA2, CTAGE1, CTAGE15, CTAGE4, CTAGE6, CTAGE8, CTAGE9, CYP2C18, CYP2C19, CYP2C9, CYSLTR2, CYYR1, DEFA5, DEFB116,
DLX6-AS1, DMRT2, EGFL6, ELAVL2, FAR2, FBXO39, FCRL2, FOXA1, FOXB1, FRG2, FRG2B, FRG2C, FSIP2, GJA4, GJB5, GPR6, HLX, HOXD10, HOXD3, HSP90AB1, HSP90AB3P, HYDIN, ITGB2, KIR2DL1, KIR2DL2,
KIR2DL3, KIR2DL4, KIR2DL5A, KIR2DL5B, KIR2DP1, KIR2DS1, KIR2DS2, KIR2DS3, KIR2DS4, KIR2DS5, KIR3DL1, KIR3DL2, KIR3DL3, KIR3DP1, KIR3DS1, KLF14, KLHL35, KRTAP10-1, KRTAP10-10, KRTAP10-11, KRTAP10-12, KRTAP10-2, KRTAP10-3, KRTAP10-4, KRTAP10-5,
KRTAP10-6, KRTAP10-8, KRTAP10-9, KRTAP12-2, KRTAP12-3, KRTAP2-1, KRTAP2-2, KRTAP2-3, KRTAP2-4, LCE1B, LCE1C, LCE1E, LCE1F, LEP, LHX8, LHX9, LY9, MAB21L2, MIA2, MIR105-1, MIR105-2, MIR124-2, MIR127, MIR134, MIR196A1,
MIR433, MIR485, MIR489, MIR494, MIR500A, MIR500B, MIR668, MIR767, MIR9-2, MPP1, MS4A15, MYO1H, NEU2, NEUROD1, NR2E1, OGT, OLIG1, OR10H3, OR10H4, OR10J3, OR13G1, OR1C1, OR1F1, OR1F2P, OR2AT4,
OR2L13, OR2T6, OR4E2, OR4M1, OR4M2, OR4M2B, OR4X2, OR5B3, OR9A4, PCDHA10, PCDHA11, PCDHA3, PCDHA6, PCDHA8, PCDHB10, PCDHB13, PCDHB2, PCDHB7, PCDHB8, PCDHB9, PPEF1, PRLHR, PRR23A, PRR23B, PRR23C,
PRSS38, RAB37, RAB5C, RANBP17, RIMBP2, RPA2, SDR42E1, SEMG1, SEMG2, SIRPB1, SIRPG, SLAMF6, SLC22A16, SNX16, SP8, SPAG6, SSTR1, SYTL5, TAF7, TAL1, TBX18, TC2N, TCF24, TCL1A, TCL1B,
THSD7B, TMED1, TMEM185B, VGLL2, ZNF268, ZNF484, ZNF880, ZPBP2

Set: H3K9me3 Stomach Smooth Muscle
